# generation of precursor metabolites and energy

Organism: Rattus norvegicus
Source: Gene Ontology annotations
Aspect: biological process
Further genes annotated only to more specific terms: 344
Evidence codes: IEA electronic annotation; ISO sequence orthology; ISS sequence or structural similarity; NAS non-traceable author statement; TAS traceable author statement

The chemical reactions and pathways resulting in the formation of precursor metabolites, substances from which energy is derived, and any process involved in the liberation of energy from these substances.

Genes annotated directly (10):
- Ucp1 (uncoupling protein 1): involved in, TAS PMID:11742803
- Acox1 (acyl-CoA oxidase 1): involved in, ISS; IEA; ISO
- Pomc (proopiomelanocortin): involved in, ISO
- Dio1 (iodothyronine deiodinase 1): involved in, NAS PMID:11765219
- Crot (carnitine O-octanoyltransferase): involved in, ISO; ISS PMID:10486279
- Dhtkd1 (dehydrogenase E1 and transketolase domain containing 1): involved in, ISS; IEA; ISO
- Enpp1 (ectonucleotide pyrophosphatase/phosphodiesterase 1): involved in, ISO
- Gnpda1 (glucosamine-6-phosphate deaminase 1): involved in, ISO
- Lepr (leptin receptor): involved in, NAS PMID:11751615
- Ogdh (oxoglutarate dehydrogenase): involved in, ISS

Genes annotated directly: acts upstream of or within, ISO (8):
- Selenon (selenoprotein N)
- Eva1a (eva-1 homolog A, regulator of programmed cell death)
- Gpr180 (G protein-coupled receptor 180)
- Vgf (VGF nerve growth factor inducible)
- Mcur1 (mitochondrial calcium uniporter regulator 1)
- Trex1 (three prime repair exonuclease 1)
- Mcu (mitochondrial calcium uniporter)
- Asip (agouti signaling protein)

Identifier: GO:0006091
Parent terms: is a metabolic process
Child terms with annotated genes: glycolytic process (67); NADPH regeneration (21); pentose-phosphate shunt, non-oxidative branch (6); energy derivation by oxidation of organic compounds (320); electron transport chain (111)
